Transcription factor: Tet1 (tet methylcytosine dioxygenase 1)
Organism: Mus musculus
Source: TFLink, small- and large-scale evidence (part 4 of 5)

Targets, continued:
Xpc, Trap1, Itprid2, Akap8, Calhm3, Slc26a11, Atp8b5, Ptch2, Mov10l1, Pnpla6, Me2, Vkorc1l1, Krt4, Tnfrsf13b, Pax7, Ncf1, Tlcd2, Fam98b, Apeh, Exosc4, Hacd1, Rnf11, Pigz, Arl5a, Gpr61,
Tspyl5, Tbc1d30, Rhox10, Spata24, Gm2a, Neurog1, Rab11fip5, Csrp2, Rasd2, Rapgef1, Acer1, Sv2b, Akr1c19, Gm8108, P2rx7, Amn, Tssk1b, Aamp, Npas1, Tmppe, Dars1, Acaa1a, Eya1, Pdss1, Gabrb3,
Piezo1, Gabarapl2, Ttc8, C2cd4c, Napb, Slc31a1, Tex2, Osbpl1a, Erlin1, Ndufab1, Exoc5, Tada2a, Ccdc81, Slc9a8, Trappc2l, Pex12, Tmem198b, Prkab1, Styk1, Fahd1, Tra2a, Mlst8, Idua, Spmap2, Retreg2,
Nckap5l, Angptl1, Coa7, Ndfip1, Pacs2, Lrp1b, Cdk8, Mamdc4, Golim4, Stk11ip, Sdccag8, Sema6b, Inava, Grpel2, Gal3st2c, Zfp383, Tbpl1, Apc2, Gtf3c2, Slc30a3, Rhobtb3, Hsdl1, Myod1, Zfp397, Dnajc1,
Asns, Phf21b, Stx6, Fmr1, Krtap4-9, Zfp69, Mcrip2, Hmgn5, Gpr45, Trim75, Npat, Smim41, Arid4b, Inpp1, Rbl1, Begain, Zwilch, Dusp12, Lctl, Ppp1r2, Nup188, Crb3, Wdr41, Oasl2, Lipo3,
Gabra2, Cand1, Gpr88, Hdac1, Flywch2, Matk, Lmtk3, Faah, Csnk2a1, Ino80b, Shroom2, Ferry3, Stau2, Unc13c, Itpa, Rcor3, Banp, Kctd1, Med24, Slc9a2, Duox2, Ppp1r14c, Chsy3, Gnpnat1, Poglut3,
Tmem14a, Zfp664, Mex3c, Atg5, Mmp21, Trappc8, Cdk4, Sez6, 4930535I16Rik, Gli3, Frat1, Agap1, Trim25, Gpd1, Psma5, Emc4, Mtmr4, Prelid3b, Zfp58, Akt1s1, Zfp87, Atg7, Swap70, Slc24a5, Rnaset2b,
Tnpo3, Tmt1a2, Isg20l2, Ptprn2, Hdhd3, Gm3604, Rnf19a, Syngr4, Ywhae, Htr1a, Lurap1, Bcl2l2, Nphs1, Ccdc25, Arl9, Echdc1, Dmrt1, Cacna1i, Tunar, F2, Tmtc3, Cacna1c, Fmc1, Asap2, Plcb1,
Huwe1, Eci1, Klc3, S1pr5, Dnaaf5, U2surp, Tmx3, Pik3r4, Slc25a25, Tsnaxip1, Cirsr, Aatf, Pygm, Pggt1b, Slc46a3, Armcx6, Kdm4b, Bicdl1, Rnf4, Yipf4, Sdr39u1, Spata3, Sap30bp, Pcsk9, Srsf11,
Kif5c, Sox7, Msmp, Trim28, Paqr6, Ube2q2l, Zfp316, Nsdhl, Fam181a, Rnf149, Tmem147, Man2b1, Cdkl2, Txnl4a, Ccm2, Tmem74b, Peg3, Map2k4, Gosr1, Hcn2, D630044L22Rik, Stat5b, Rad18, Slc41a1, Fam114a2,
Casc3, Ppig, Dync2i1, Dhx35, Zfp1, Cpm, Smim30, Ifnar2, Jup, Acaca, Cbfb, Tmem132b, Rsad1, Sod1, Cul4b, Rassf1, Cchcr1, Ankib1, Pgm2l1, Mtmr1, Palm3, Lgr4, Bckdhb, Ppp2r5e, Haus3,
Sec24c, Fsd1l, Prorsd1, Dcst1, Tmem164, Tubgcp2, Usp48, Rprd1b, Tpbg, Itpripl2, Nacc2, Gba2, Kirrel3, Supt20, Rassf3, Pih1d2, Abhd13, Uimc1, Pum1, Elf4, Pip5kl1, Ttc14, Psmd12, Pgbd1, Aftph,
Pdcd2l, Mafk, Foxn2, Nxnl2, Washc1, Wdr95, Pgap2, Rabl2, Zfp784, Tnks2, Auts2, Fam161b, Uxt, Rpl31, Ca6, AI854703, Pmm2, Rsph3b, Adam3, Gabarap, Nicn1, Mamdc2, Palmd, Snap47, Bcl9,
Itga2, Dnmt3b, Emc6, Ptgfrn, Gng10, Rnd2, Klhl18, Gm10032, Macroh2a1, Rbms3, Prpf4, Mb21d2, Vegfa, Rrn3, Aco2, Fzd7, Sprn, Slc6a15, Ppp1r9b, Zfp970, Sparc, Lcmt1, Mettl14, Tprn, Nrg1,
Ap1b1, Clp1, A830031A19Rik, Scg3, Pkd1l2, Stam2, Exosc10, Ifngr2, Zfp9, Heatr5b, Odf2l, Cbarp, Elovl6, Abr, Pcgf6, Lsm1, Rnf135, Ergic3, Mpp2, Psmc2, Tcf19, Map2k7, Ly75, Iqgap1, Spaca9,
Emx1, Aunip, Tmbim4, Trpm3, B3gnt8, Shisa7, Tctn1, Wfdc2, Cryzl1, Fbxo21, Dtx2, Tec, Rasa4, S100a13, Zfp598, Zdhhc3, Wdr93, Irs1, Cfap263, Scx, Rars1, Ncaph2, Gzf1, Chrdl1, Ipo11,
Pomc, Cracr2a, Fam167b, Ndufs7, Pon1, Spryd7, Muc2, Repin1, Pom121l2, Pkib, Cpe, Aldh1b1, Nceh1, Cttnbp2, Trf, Tnfrsf23, Trim71, Cd5, Cyfip2, Ociad2, Scd1, Exosc2, Rasgrp4, Zc3h15, Rnf19b,
Casp8ap2, Shroom4, Gsta4, Cldn34c1, Dnaja2, Pth2, Gcc2, Ssu2, Nosip, Cdc20b, Cpsf3, Itgb7, Adss1, Eya2, Tbata, Unc119b, Pttg1ip, Mthfsl, Mfsd6l, Gm3625, Dnajb13, Cdh11, Emcn, Fth1, Anapc5,
Wdr47, Nt5el, Cep70, Prdm11, Chid1, Rtn1, Slc41a2, Elf3, Sort1, Angpt4, Zng1, Zfp442, Nmnat3, Ptger3, Cenpo, Pcdhga9, Rbm24, Krt42, Scarf1, A930004D18Rik, Mideas, Psma2, Slc34a2, Ndufb2, Cpox,
Palm, Cbln2, Pjvk, Stt3a, Ranbp3, Abcg3, Gars1, Cyria, Spryd3, Rap2a, Mier1, Serpinb6c, Nans, Fbxw17, Mdga2, Mtnr1b, Nfasc, Adamtsl1, Xaf1, Resp18, Rab25, Rita1, Cnpy4, Wasf2, Tmem235,
Timm10, Strap, Rad52, Pcyox1l, Gpsm2, Nacc1, Srgap2, Senp7, Rpl10a, Pym1, Cebpe, Plpp5, Csrnp3, Cldn12, Kank1, Tmprss4, Gipc1, H2ac18, Lhb, Mettl1, Syce3, Tmem128, Crip1, Top6bl, Ct55,
Txnip, Wdr86, Pam, Hs6st3, Mkx, Sucla2, Krt20, Dst, Racgap1, Zfhx2, Dstyk, Npl, Klhl26, Gm10684, Ercc6l2, Nsmce4a, Eri2, Cntrob, St6galnac3, Zfp407, Spink10, Cep295, Gpx4, Fam222b, Sall4,
Icmt, Ttn, Ppp1r3d, Pdk3, Kat2a, Utf1, Atad2, Ephb3, Fam220a, Slc67a1, Dmtn, Pxdn, Psmb1, Mks1, Clec2m, Hnrnpm, Fgd5, Sim1, Stk38, H2-Q10, Cnrip1, Ube2q1, Dapk1, Gpn1, Flrt1,
Gm10801, Kantr, Nop10, Kdelr3, Vps26c, Ms4a20, Ddx17, Sox5, Maml1, Ppid, Fignl2, Ttll9, Mon1b, Cyp2ab1, Naglu, Tns2, Morc1, Aspa, Ddx4, Tuba4a, Cox7b2, Pdlim2, Sin3b, Hspb8, Rasal2,
Kif20a, Atp6v0a4, Sgce, Scfd2, Ccser2, Eln, Clvs2, Pafah1b3, Cyb5r2, Nusap1, Armc1, Atg9b, Med14, Zfp251, Nebl, Flcn, Treml2, Ltb4r2, Daam1, Sox17, Lpar4, Aip, Gprasp1, Epha1, H1f4,
Zfp57, Smarcc2, Des, Lrrc14, Kiaa0100, Sptbn4, Aar2, Fam209, Marchf1, Farp2, Tprg1l, Ice1, Lca5, Dbp, Seh1l, Zc3h4, Fbxo17, Plk3, Stox2, Agxt, Kirrel2, Adcy4, H2ac12, Gscdt, Samhd1,
Hmgcl, Arid3b, Fstl3, Nek4, Taok1, Ggcx, Usp49, Mast4, Eef2kmt, Ctbs, Rgs5, Triml2, Timm17a, Tchp, Rasgrp1, Asxl2, Zbtb42, Cuedc1, Rtn4, Puf60, Chst10, Fmr1nb, Gcsh, Insig2, Kansl3,
Trim27, Srek1ip1, Peg12, Fadd, Pja2, Tet1, Cetn1, Grm7, Tmprss5, Creb3, Snx22, Zdhhc12, Pgap3, Slc7a6os, Pax2, Fbxo27, Kcns3, Psmc3, Apoc3, Rps5, Vpreb3, Zc3hc1, Vgll4, Lpin1, Fra10ac1,
Tle3, Alox5, Rlbp1, Gm15217, Zfp174, Depdc5, Calcrl, Usp1, Mettl15, Atl2, Rap2c, Mapt, Hmx2, Rwdd4a, Srl, Cyp4f13, Ulk4, 5730522E02Rik, Nptxr, Spsb2, Nabp2, Sim2, Prdx6, Aplf, Rhoc,
Rps4x, Ptcd3, Dlg5, Pgghg, Tmem267, Thg1l, Slc16a1, Mtg2, Cacng1, Armh4, Ehbp1, Magix, Trip10, Nt5dc1, Fam169a, Eda2r, Gtf2e2, Mblac2, Gmds, Ska2, Nfix, C8g, Sema5b, Cdk5r2, Gaa,
Cdkn2a, Garnl3, Capn7, Klhl42, Gsx1, Vps13c, Anpep, Mettl8, Usp53, Ffar3, Strada, Meis2, Hmgb1, Npm2, Fam111a, Nutf2, Snupn, Smg9, Rab27b, Nf2, Lactb2, Mgme1, Rpn2, Klhl8, Nop16,
Ehhadh, Zic1, Sack1b, Mib2, Card19, Sgo1, Arhgap24, En1, Rusc2, Fezf2, Ldoc1, Yeats4, Hhipl2, Dock1, Ankzf1, Elmod2, Ca13, Tdh, Mlph, Lin9, Fbxo31, Snph, Prr5l, Eps15l1, Bicral,
Ccn4, Fxyd3, Hus1, Derl3, Atic, Sbspon, Ppp2r5a, Brd10, Lemd1, Zbtb14, Rrp7a, Acbd7, Prkaca, Adamts4, Rpl12, Ccdc14, Pigc, Ndufaf6, Ccsap, Zcchc10, Gns, Rnps1, Ccdc158, Rps3a1, Nudt10,
Pcdhac2, Slc18a1, Bid, Sorcs1, Rab8a, Bard1, Areg, Myg1, Ddx39b, Clec11a, Fbxo33, Prr15l, Dolk, Sema3c, Copg2, Ndufaf4, Krtap15-1, Lrrc10, Ugt1a2, Dlec1, Map4k3, Lrrc3c, Zscan22, Dock7, Abraxas1,
Tcf3, H2-T13, Zc3h6, Cdkn3, Tpp1, Mapre2, Sat1, Pygb, Osr1, Timm21, Slc28a3, Socs3, Rab33b, Tmem238, Sergef, Atxn1, Gpr137b, Rnft2, E130114P18Rik, C1qbp, Peds1, Castor2, Ddt, Fbln2, Slc4a1,
Foxn4, Phf5a, Tex22, C2cd2, Rbp2, Aldh1a3, Abhd17c, Sdcbp2, Ghrh, Kif6, Ccdc3, Thumpd1, Rai1, Aldh18a1, Parp16, Jmjd1c, Nsd2, Ndufc1, Fignl1, Atpaf1, Msantd2, C2cd5, Gpkow, Tbc1d10a, Slc11a1,
Satb1, Rad54l2, Lgals4, Trp53inp1, Bbs4, Dnaaf2, Nrarp, Usp32, Eno1, Hand1, Tpsg1, Lypd5, Zfp853, Cda, Aplp1, Lgr5, Tspo, Mcoln3, Gnai2, Tram1l1, Pygo1, Slc26a9, Dab2, Crls1, Rsph3a,
Nprl2, Polr3a, Morn4, Spred3, Fkbp1b, Stpg3, Proca1, Sft2d1, Mcm10, Asb4, Cers2, Ccdc30, Chst1, Ctrc, Tigd2, Mpped1, Abca7, Srp14, Gmnn, Ano4, Strn4, Rraga, Aup1, Bzw2, Spata18,
Unc45b, Nhs, Nectin3, Riox1, Ccdc163, Polk, Nipa2, Tbc1d9, Nemp2, Gpr83, Gatad2b, Far1, Ggn, Coq8a, Sack1h, H2-T24, Tmem51, Psme3ip1, Ripor2, Foxc1, Itga9, Tmeff1, Ccar1, Tnfsf10, Baz1b,
Gpr101, Pgd, Snx5, Mmachc, Slc32a1, Arel1, Gtpbp1, Ppp1r42, Tmem185b, L2hgdh, Prickle3, Wnt6, Hpgd, Sos1, Fam110c, Ttc4, Madcam1, Jmjd4, Rab6b, Col4a4, Rom1, Tex261, Trpv4, Alyref, Wtap,
Tbl3, Zfp592, Il10rb, Dscc1, Baz2b, Cd47, Mindy1, Ada, Smyd2, Olfr64, Ciz1, Nup153, Mgat4e, Pdrg1, Paqr7, Mrpl19, Tbc1d12, Sybu, Dkk1, Snx32, Porcn, Ran, Serping1, Lrfn3, Atf4,
Il11, Mfap2, Slc12a9, Map3k20, Tmem132e, Irx3, Wif1, Zfp120, Sbds, Bcl3, Axl, Dnajc7, Map2k1, Rasal3, Sprr2i, Stk32a, Camta2, Ptges3l, Cdkn2b, Cxxc1, Auh, Pdp1, Cdc20, Acsbg1, Clcc1,
Calm2, Ubxn7, Cdx2, Prr14, Spem1, Dapp1, Pigu, St8sia5, Arid3c, Zfp467, Fam110a, Hps1, Rdh12, Drc10, Cntn2, Enho, Itpr3, Gpatch4, Ccdc88c, Ccdc191, Padi2, Runx2, Rnase4, Scgb1c1, Epb41l1,
Ripply2, Ptger1, Lrrc8e, Schip1, E2f7, Snx19, Elf5, Nherf1, Degs1l, Gm5617, Tmem221, Arhgap21, Rap1b, Amz1, Wsb1, Churc1, Atf3, Zup1, Rmnd5a, Stap2, Pttg1, Stx18, Virma, Wfdc10, Triobp,
Relch, Rras2, Cfap299, Moxd1, Vrtn, Pde8a, Ribc2, Slc16a8, Gcat, Trpm1, Ankrd16, Zfp612, Vdac3, Tnfrsf8, Rhou, Smim20, Tox2, Kat7, Vip, Rcan1, Mgat4b, Ppp3r2, Elk1, Or52n4, Coprs,
St6gal2, Armc3, Cpsf4, Gm5134, Shoc1, Ttc23l, Siglech, Rgs22, Kdg4, Chd1, Twf2, Erp44, Mboat7, Chic1, Acer3, Egr1, Ift122, Man1c1, Svil, Fkbp8, Ppp1r3e, P2ry1, Wiz, Pmepa1, Sec14l4,
Sertm1, Myl6, Gpr21, Ttll7, Gtf3c1, Npr1, Pigx, Crot, Lratd1, Il1rapl2, Eif3k, Shisa8, Zyg11b, Plgrkt, Eif2b1, Sycp2, Snrnp27, Mbtps2, Ifnk, Pon2, St8sia6, Rps6ka2, Tmem109, Rnf169, Mapkapk2,
Sdhaf2, Gsto1, Selenop, Nol6, Reln, Gsg1l2, Vipas39, Il2ra, Nudt19, Hid1, Lsm2, Obi1, Zcchc12, Sema4c, Dhh, Mgat3, Itm2c, Narf, Thsd4, Atp6v0a1, Ndufaf7, Dctn4, Nuf2, Adcy6, Gstp2,
Arl10, Zmym1, Acp5, Cadm1, Esd, Haghl, Gm28043, Top2b, Gab1, Omg, Hspb9, Garre1, Rpap1, Stx11, Ifi35, Rab11fip2, Phlpp1, Cthrc1, Dclk1, Gmps, Gykl1, Gm10961, Lta, Egf, Sh2b3,
Nrg3, Cacng4, Pfdn4, Man2a2, Alpk3, Fbxo5, Hectd2, Psmc5, Btn2a2, Slc35b1, Ube4b, Rtn4ip1, Map1b, Zfp646, H6pd, Stambpl1, Recql4, Gm14326, Palb2, Mthfd2l, Epb41l2, Pbld2, Gstt4, Ntn4, Ccdc172,
Nnmt, Pikfyve, Nat14, Ptpn4, Adck1, Gpx3, Nkapd1, Nipbl, Pitpnm2, Fkbp11, Igfbp1, Ube2d3, Tmem169, Mark4, Rps6kb1, Eif4e, Prrg2, Pip5k1a, Gm17606, Vps50, Foxo4, Knl1, Supt16, Ica1l, Ireb2,
Arhgap39, Lhfpl5, Opcml, Rmnd1, Dgkh, Slc25a36, Tmem132d, Ppox, Doc2a, Skp2, Slc20a1, Rps18-ps6, Capn8, Cdc42ep1, Rb1cc1, Tubgcp5, Nrde2, Pabir1, Clcnka, Dnajc6, Otulin, Pcdha4b, Ttc17, Tex44, Adcy10,
Phox2a, Npy5r, Hnrnpul2, Shcbp1l, Msn, D430019H16Rik, Aox3, Tktl1, Bicc1, Ube2i, Krt16, Ccdc162, Cox4i1, Ss18l1, Kbtbd3, Cdc25c, Arl6ip6, Gale, Padi4, Ccer1, Ush1c, Esyt2, Arhgef2, Pex19, Fam98c,
Mmp28, Nme8, Mrpl47, Odf2, Sh3tc1, Dppa5a, Kif7, Fam217b, Rprml, Pou5f2, Tmem186, Adam33, Cfb, Chi3l1, Slc25a33, Foxf2, Nalf1, Hsf5, Sec24a, Synj2bp, Upp1, Mta1, Ppp2ca, Abcd4, Arhgef37,
Pcsk1n, Dock10, Metap1d, Vstm2l, Polr3d, Bmi1, Gsk3b, Kif2a, Sms, Kmt2b, Prok2, Ganab, Traf5, Abca16, Slc22a17, Golt1b, Gstz1, Serpinb6a, Fbxw19, Cep85l, Traj53, Nkx6-2, Uba1y, Carnmt1, Mob3a,
Etv1, Ddhd2, Zfp319, Aspscr1, Il11ra1, Ptpn9, Cyren, Zfp989, Krt10, Lap3, Ap3m2, Pigf, Abcc5, Slc44a1, Pced1b, Rpl9, Zfp1004, Ptrh2, Hpf1, Cyc1, Gm11168, Tnfsf11, Pank4, Hspb3, Efr3a,
Mroh7, Ankdd1b, Abat, Bpifa1, Ankrd6, Crtap, Ppm1l, Gpatch11, Prdx1, Adrb1, Nr1d1, Inhbb, Lhx3, Blvrb, Fam43b, Gpt, Chrna4, Ankrd35, Barhl1, Lrrc3b, Jmjd7, Il13, Afap1l2, Mrpl27, Phactr2,
S100a3, Lias, Ubox5, Zfp473, Rac3, Tgfbr3, Vsig10, B3gnt2, Espn, Cpne4, Ndufa13, Zbtb25, Oas2, Neu1, Nudt6, Snrnp200, Hlcs, Tdrd5, Stk36, Swsap1, Timm8a2, Aloxe3, Phrf1, Atp1b1, Uggt2,
Rps7, Gcn1, Hs1bp3, Csde1, Slc38a12, Adamts20, Ext1, Ccndbp1, Hectd3, Snx29, Ppt1, Rsrc1, Ercc6, Utp23, Prep, 2810408A11Rik, Zfp638, Rwdd2a, Dzank1, Rara, 2210418O10Rik, Calr, Myl4, Tymp, Ugcg,
Cacna2d3, Rnase13, Sirt4, Prss39, Dnph1, Ccdc6, Klhl12, Man1a2, Eif1a, Irx6, Cr2, Nrsn1, Nova2, Tcp11l1, Golgb1, Ripor3, Slc9c1, Cimap3, Polr1g, Ubac1, Klf5, Hmcn2, Lcp1, Cd2ap, Fat1,
Epb42, Adam15, Poc5, Gm11939, Tmbim6, Arpc4, Gm2897, Apbb1ip, Xntrpc, Dusp19, Cfap300, Smarca5, Mcmdc2, Ffar1, Rxylt1, Ggt1, Cabyr, Gtf2a2, Chfr, Cd79a, Atp6v0c, Rnf44, Gon4l, Ago4, Zfp266,
Lig3, 1700020N01Rik, Ralbp1, Uba6, Pex11g, Galnt6, Csnk1g3, Kcnq5, Gm3468, Polq, Zbtb9, Etnk2, Basp1, Cfap53, Cdkl3, Cacng7, Stmn2, Gimap7, Ulk1, Hmx1, Ankrd13a, Pitx2, Taf13, Cdcp1, Tax1bp3,
Gm9817, Sipa1, Tnrc6a, Carhsp1, Gpa33, Ttll5, Acvr1, Srxn1, Stpg4, Dhcr7, Safb2, Ptchd3, Lck, Ptpn14, Rhoq, Slc25a10, Pin1, Ranbp6, Flt3l, Pim3, Tap2, Utp11, Pes1, Bivm, Hsd11b2,
Gprc5b, Mus81, Pdlim3, Fabp5, Dusp3, Endod1, Pacsin1, Exoc1l, Ddr1, Sgip1, Actr8, Dhrs9, Rplp0, Mrpl12, Ier5l, Sall2, Vars2, St13, Kcnj12, Kif5a, Aldh3a2, Cep76, Pno1, Acot10, Rcn2,
Ift81, Sec24d, Gm14401, Vps26b, Prdm1, Bmpr2, Kcne5, Rab3gap1, Igf2, Gm10645, Pdzd7, Disc1, Rasal1, Adcy3, Shb, Htra4, Gjc1, Tbc1d17, Marveld1, Trim65, Fzd4, Nr2e3, H2-T23, Gng3, Hmgcs1,
Glipr2, Rfx4, Slfn5, Hfm1, Igbp1, Golm2, St3gal4, Srsf2, Cbfa2t3, Slc43a1, Wdr6, Cdh7, Ephb1, Rabgef1, Nudt16l1, Pdxp, Gata6, Eeig1, Fbxl19, St14, Acot4, Cytl1, Ifitm1, Sycp2l, Gm11627,
Il17rb, Smim14, Gfi1b, Ubtd2, Aldh5a1, Prom2, Gcnt4, Klf11, Erbb2, Gmppb, Kcna1, Lrrc8c, Wwc1, Ssh2, Gm10549, Snhg16, Lypd2, Bahcc1, Cyp51, Krt79, Garin3, Bms1, Slco2a1, Ndufs1, Mroh8,
Cd59b, Fam117a, Pogz, Steap1, Tfam, Gpr135, Rab9, Sp3, Ccin, Pth2r, Mbip, Atp2c2, Slc9a4, Wfdc8, Entpd7, 2610318N02Rik, Ormdl3, Jkamp, Slc75a1, Hspa12b, Sptssa, Cnn1, Tmx4, Arhgef12, Tm2d3,
Trex2, Pias2, Flvcr1, Dnai1, Egfem1, Mfhas1, Lhx1, Parp6, Slc2a7, Inpp5d, Mettl25b, Poln, Ggact, Myl12a, Adamts14, Mrpl32, D630036H23Rik, Hes5, Gpd1l, Misp, Nucleolin, Odad4, Cck, Usp8, Gm9955,
Mrpl55, Ncoa7, Catip, Tnfrsf13c, Klhl23, Dnaaf6, Scaf8, Bpi, Phf10, Numb, Tbx21, Cd200r1, Fkbp4, Mcfd2, Prrc2c, Tmsb10, Ptpn21, Igsf1, Snurf, Ldc1, Padi1, Myog, Sufu, Hif1a, Syt1,
Tle2, Eepd1, Trp53bp2, Phlda2, Urah, Stk31, Napg, Trpm5, Tmem127, Adam17, Oasl1, Sct, Rcn1, Notch3, Dguok, Slc68a2, Cmip, Tnfrsf12a, Insrr, Tab1, Tfpi, Fscn2, Mapk1, Cstf1, Ncam2,
Tpd52l2, Foxi1, Lims2, Cmpk1, Zbtb1, Them7, Eef1g, Slc6a20b, Mmgt1, Adarb1, Ttc21b, N4bp2l1, Yap1, Rtn4r, Hspe1, Dhrs7, Nifk, Rtca, Cldn13, Enpp6, Syncrip, H4c1, Ncs1, Fermt2, Unc5b,
Zfp750, Garin1a, Spin2c, Pex5, Klhdc8a, Prss51, Ccnl2, Mindy4, Cdk17, Ndufa10, Arfip1, Mphosph10, Radil, Sox4, Bace2, Prr30, Crebzf, H1f10, Diaph3, Fam32a, Srms, Ift56, Xxylt1, Mfap3l, Frzb,
Foxl3, Rgs12, Cep192, Slc1a6, Alox12b, Rims4, Rybp, Ring1, Hdhd2, Chchd4, Stpg1, Atp5pb, Igsf3, Gpr108, Dnajc25, Edar, Srm, Slc15a4, Phf20l1, Pou2f2, Depdc1b, Etfb, Adamtsl4, Srebf2, Cdh24,
Cradd, Pafah1b1, Pus7, Serpine1, 1700018B08Rik, H2-K1, Eef1akmt3, Ttll8, Dipk2a, Crisp2, Chit1, Hr, Lrrc74b, Fbxl3, Fstl4, Slc49a3, Cdc42ep4, Etnk1, Mapre3, Clip2, Oscp1, Tmem255a, Ier3ip1, Klc2, Ncln,
Rec114, Atg12, Cyb5b, Clcn5, Ltbp4, Enoph1, Pcdh1, Haus6, Gpr137c, Tacr1, Nrros, Dner, Osbp2, Fam3c, Fbxo40, Sla2, Gspt1, Ppp1r8, Klhl31, Atp8a1, Tdrd7, Ubqln1, Zfp263, Polr2k, Rbm14,
Duxf3, Fance, Limd1, Cdc45, Gpr173, Tssc4, Mindy2, Spata17, Slc6a20a, Nagk, Mras, Caprin2, Ckmt1, Mroh4, Casp7, Agpat4, Capn1, Pabpc4, Cpsf4l, Snx11, Lclat1, Frmd4a, Rbm25, Rufy4, Nrip2,
Trim15, Msc, Kcnn4, Hsd17b1, Scara3, Gm28539, Sema7a, Mpc2, Zfp619, Timm44, Nek1, Cdk5rap1, Plxna4, Trim26, Tmed5, Ubr1, Kifbp, Atp5f1b, Ltbr, Cd300lg, Npas2, Itga4, Arhgap31, Tbxa2r, Fbxw5,
Gm10401, Irx1, Aff2, Tuft1, Drc5, Dlk1, Cln3, Usp3, Fgf14, Gtf2e1, A930002H24Rik, Oaz2, Tle6, Nopchap1, Astn2, Rfc3, Ankrd9, Trpa1, Rgp1, Vamp9, Lrfn4, Stk40, Gpr183, Hexim2, Zdhhc2,
Wrn, Efcab10, Bpifb5, Crybg3, Eif2b5, Zfp740, Smim22, Ganc, Tmem223, Dync1li2, Bmp1, Nxt2, Calb2, Nags, Acy1, Myom3, Gsap, Dcaf12l2, Tfr2, Plrg1, Zfp704, Arid1a, Sart3, Aida, Dennd6b,
Plaur, Nbea, Nfs1, Naa30, Slc30a7, Ubfd1, Armcx2, Ksr2, Cabp2, Ppan, Scn2a, Tm9sf5, Esx1, Ocln, Usp19, Fam151b, Pheta2, Ccdc125, Cyp1a1, Helz2, Efhd1, Phkg1, Rfx8, Dnaaf1, Rpl19,
Kpna2, Slc6a8, Gm7324, Tgm2, Oprl1, Luc7l2, Gm10306, Smim19, Ube2q2, Fndc11, Smap2, Atp5f1a, Fads6, Bin1, Col14a1, Atp13a1, Nubpl, Il13ra1, Mtnd5, Prokr2, Aars1, Gphn, Zfp622, Ggt5, Sppl2b,
Pter, Lrcol1, Klc4, Eif4g3, Wfdc12, Foxe1, Unc45a, Tmem204, Stac, Dgat1, Tmem52, Mycbp, Vamp4, Adam22, Tmem184a, Zfp599, Ikzf3, Txnl4b, Gm21886, Ly6k, Fndc3c1, Adgra2, Tsks, Neurod1, Reep2,
Rpp38, Emd, Kif21b, Lman2, Sdc1, Mettl18, Zfp998, Snrpd2, Tsga10, Nsun4, Micu2, Zfyve16, P4ha2, Itch, Slc6a3, Atxn3, Gdf7, Spred1, Limk1, Hdgfl1, Eps8, Crispld2, Atp6v1e1, Myo1h, Rpl24,
Xpnpep1, Wnt9b, Dhx29, Tmem126b, Pla2g4e, Cyp24a1, Tent5b, Rnpep, Txndc9, Myo7a, Rd3, Nol8, Dnd1, Tceanc2, Ltk, Camsap3, Rabgap1, Cep20, Esyt3, Frmd5, Or8s5, Itm2b, Cytip, Dld, Defb47,
Foxn3, Fto, Dpp4, Kiss1, A4galt, Slc16a3, B9d1, Farsb, Khk, Unc5d, Hapln2, Fgfr1op2, Ribc1, Bckdha, Efcab14, Ddx24, Rrm2, Tmem132a, Ap5m1, Mov10, Rpl5, Adam9, Mrpl44, Zfp213, Agtpbp1,
Rab10, Asap3, Lep, Gga1, Ccdc106, Cbln3, Slc9a6, Nkap, Mfsd1, Syce1, Polr1a, Sertad4, Grn, Cavin1, B3gat3, Creb3l3, Sass6, Aff1, Slc22a16, Mbp, Slc12a7, Ptf1a, Adamts5, Chrne, N4bp3,
Prdm10, Hnrnpll, Rcan2, Parn, Gm42878, Pstk, Gbp4, Gigyf2, Nvl, Cdkl5, Ebf1, Hpca, Lcor, Elp3, Tmub1, Trpc4ap, Zfp345, Cftr, Apex2, Tbc1d32, Slc2a3, Magohb, Vps37d, Pnma8a, Sars2,
H3-3a, Npas4, Fut9, Tmed7, Tepsin, Nup42, Rpl34, Hook2, Sntg2, Tbc1d22b, Taco1, Cep63, Adgrl1, Trim14, Cox6a1, Pik3cb, Brat1, Mark2, Prepl, Zfp354b, Azin2, Ankrd40, Slc6a16, Col15a1, Pdgfd,
Pabpc6, Traf6, Wwp2, Telo2, Smim33, Fbn2, Kcmf1, Cdc42ep3, Hip1, Tst, Ecd, Col20a1, Ccnt2, Pcdhgc3, Pced1a, CN725425, Sgca, Dennd5a, Bptf, Btrc, Ccr6, Grhl3, Slit2, 4933427D06Rik, Snrnp25,
Pprc1, Popdc1, Slc26a2, Mapk10, Gabrb2, Scamp2, Spon1, Rgs17, Lyl1, Eif4e2, Impa2, Mgmt, Ncoa5, Nup54, Unc119, Sbno2, Stub1, Rassf5, AU018091, Rps17, Lrig2, Lhx9, Optc, Ppfia1, Hdac7,
Mllt3, Tor2a, Cyp39a1, Chpf2, Agfg2, Ythdc1, Fastkd3, Asxl3, Rasgrp2, Sf3b3, Cutc, Vrk2, Kbtbd2, Dmpk, Slit1, Znhit2, Stmn1, Cckbr, Harbi1, Elof1, Dgkk, Tnrc18, Polr3f, Nt5e, Slc25a11,
Cdk5rap2, Zmat2, Fndc4, Chtop, Rif1, Dnajc11, Gpat2, Gm11733, Thnsl1, Shisal2a, Bdnf, Dgki, Ccdc121rt3, Irf9, Abca5, Lrrc75a, Cycs, Samd13, Hoxc13, Nrn1l, Pfkfb2, Klhdc7b, Gtpbp10, Tet2, Pgm3,
Eya4, Foxh1, Pef1, Psmd1, Lcp2, Kctd18, Maged1, Irak4, Ilkap, Plxnc1, Atpaf2, Usp45, Arih2, Sned1, Exosc5, Unk, Trmt10c, Rab24, Lrrc59, Gcdh, Ubb, Prlr, Timm8b, Ubiad1, Fads2,
Lrp1, Svep1, Spry2, Tsr2, Smad4, Nat8l, Mplkip, Det1, Gabre, Dao, Ppm1e, Grid2, Mmp2, Cpped1, Chtf18, Zfp668, Igdcc3, Hormad1, Mapda, Suv39h2, Nup155, Pkp3, Hacd4, Kif13a, Fbxo7,
Pacrgl, Tfcp2l1, Prkce, Idh3g, Mvb12b, Prss44, Fastk, Rasgef1c, Rnaseh2c, Cdiptos, Elovl5, Ldhal6b, Zfp1005, Slc8b1, Hs6st2, Ccdc60, Ell3, 4931422A03Rik, Ptgr3, Dennd11, Abca8b, Map1a, Ank, Kctd19, Cyth3,
Nsmce1, Samd14, Amhr2, Rfc1, Ddx19b, Kcnj5, Nkx1-1, Ubxn11, Lcn12, Zcchc4, AY074887, Atf7ip, Tmem67, Kctd7, Pcdh10, Isy1, Mybpc1, Isg20, Msh2, Arpc5l, Ccdc28a, Dda1, Il20ra, Atp12a, Gapdhs,
Ube2a, H60b, Galnt17, Cstf2, Dgke, Ift172, Atad1, Piwil2, Ntn5, Helz, Ncan, Me1, Mpz, Aasdhppt, Ecrg4, Tbc1d15, Rps21, Pik3c2a, Tmem268, Nipal1, Chl1, Ufd1, Igsf8, Yipf5, Plp2,
Spice1, Syngr3, Rabl6, Ptch1, Pth1r, Lztr1, Samm50, Prr3, Ap1g2, Ccdc159, Pip4p1, Rxrb, Rbm20, Ccdc178, Lama3, Fam76a, Ogdhl, Mrps28, Fgf18, Mbnl3, Akr1a1, Zbtb49, Klb, Btbd9, Slc29a3,
Mmp16, Azin1, Btbd16, Sema3a, Ccdc51, Ccdc186, Cbx5, Cluh, Zfp423, Il3ra, Cnksr3, Senp1, Ammecr1, Mpl, Bcl10, Cdk7, Dock4, Bltp1, Vps52, Kcne2, Pnmt, Tubb2b, Onecut3, Sft2d2, Dcun1d2,
Lin54, Tsr1, Rogdi, Psmg2, Rab40b, Ankrd61, Lsm8, Lrp8, Xrra1, Haus5, Arfrp1, Cltb, Izumo2, Zyx, Synrg, Agtr1b, Tbc1d9b, Rbbp4, Fhod3, Pmm1, Wbp2, Adamts3, Slc71a2, Shank3, B3galnt1,
Gng13, Lpl, Gata3un, Tmem87a, Myb, Ipmk, Tmem217, Ush2a, Gab3, Usp36, Grb10, Zfp282, Mfap3, Eme2, Zfp169, Mapre1, Col7a1, Caap1, Grem2, Sbf1, Mag, Fbxo24, Cbr4, Caml, Ston1,
Tmem131, Pml, Ctnna3, Ttyh2, Colec12, Qtrt2, Asb3, Rnf121, Nalf2, Fndc3a, Lgi1, Mpped2, Ppara, Riok3, Izumo1, Syne2, Inafm1, Trmt10a, Atp1b3, Atp2b4, Sprr2a1, Htra1, Mab21l3, Camk1d, Tle7,
Trim23, Wrap73, Wwtr1, Wdr83os, Slc31a2, Nkx6-1, Afap1l1, Ints3, Trim46, Nog, S100a14, Nme7, Letmd1, Myh7, Golga5, Zpr1, Pbrm1, Fsd1, Cwh43, Nt5c3b, Bfsp2, Acp7, Cd151, Def8, Arl6ip4,
Npff, Rnf5, Cfap73, Popdc2, Ippk, Git1, Tnfrsf25, Tex101, Pgap6, Slc23a3, Tent4b, Cysrt1, Bhmt2, Tmem59l, Htr1b, Thpo, Pop1, Slc18a3, Eml4, Nedd4l, Prkacb, Mcat, Snai1, Brme1, Pla2g7,
Slc12a5, Cdipt, Dcaf17, Rab28, Rgs11, Tpsab1, Ninj1, Zfp281, Tamalin, Dot1l, Pdgfa, Cd99l2, Acrbp, Sumo1, Pla2g2e, Asz1, Layn, Sfxn1, C1ql3, Gm28230, Spon2, Psph, Snx15, Mgat5b, Sowahd,
Jmjd8, Tbc1d2b, Cenpl, Ppef2, Myh2, Aipl1, Sfswap, Marchf7, Coa3, Ace, Tpd52, C1qtnf4, Ednrb, Gm1123, Nr2c2, Lrig3, Loxl4, Myorg, Tmem214, Baiap2l2, Ecm1, Hmgn3, S100a1, Stk24, Gm3086,
Ccn5, Slc38a11, Polr1b, Cfi, Snrpd1, F830045P16Rik, Micos10, Arhgef5, Fam149b, Pdzd11, Serpinb1a, Tmem94, Gm20661, Abl1, Trim34a, Cngb1, Zfp146, Pde11a, Hmgb2, Kcnj6, Itgb1, Ogdh, Uroc1, Ptgs1, Alkbh4,
Hgs, Rtn4rl1, Asb13, Fuca2, Gpm6b, Cpne5, Cab39l, Plk5, Abcf2, Tgds, Zfp768, Cd300a, Gmppa, Ccdc169, Ggps1, Med28, Tcf15, Dhtkd1, Uncx, Nmt2, Sapcd2, Crtc1, Cenpq, Rbm15b, Pomp,
Ap5s1, Stag2, Mvk, Zfp101, Xpo4, Cmtm2a, Meaf6, Gm9922, Stc1, Map7d1, Reps1, Plekhg1, Tenm2, Hoxd10, Sbf2, Smim26, Nxt1, Rbm5, Tyro3, H2ac7, Trappc3, Cpt1c, Tktl2, Aars2, Dnaja3,
Bmp3, Mcam, Hfe, Hps4, Tbcd, Olig2, Shf, Rpl36a, Tollip, Dars2, Cgn, Chga, Trp53inp2, Adam10, Utp14b, Wrnip1, Sftpa1, Yy1, Syp, Sp4, Cisd2, Ttpal, Iqcg, Dnajb6, Mgst1,
Wfdc5, Kcnq1, Apbb3, Cstad, Hpn, BC048507, Hdgf, Mcf2, Fkbp5, Lrrc73, Nop58, Ccdc181, Or4a47, Usp5, Prpf40a, Uqcrc2, Zbtb32, Dusp10, Dnajc13, Lrrc34, Nup35, Plpp7, Lsm12, Arf6, Phf24,
Ndufa5, Muc1, Dppa3, Lfng, Gtf2i, Asb16, Lysmd4, Omp, Zrsr2, Adam32, Ankrd17, Tial1, Tmem114, Galnt14, Pspc1, Rpl3l, Flna, Tmem145, Terf2ip, Kansl1, Srpra, Aadat, Cyhr1, Ccdc17, Casp8,
Polr2m, Plin4, Mprip, Slc25a42, Lrfn2, Camkv, Hspa1a, Smc6, Qars1, Mustn1, Stk33, Med12, Gm11992, Plekhh1, Trim59, Rpl11, Srsf3, Iah1, Nars2, Hrh3, Zfp341, Cacng6, Thy1, Tspan13, Ffar2,
Sult2a4, Rnf25, G530012D18Rik, Got2, BC025920, Bri3bp, Fzd9, Dusp2, Sos2, Mkks, Pigp, Vta1, Ppp1r18, Asb14, Zfp39, Vat1l, Wdr82, Vps35l, Emp1, Asgr1, H2ac1, Ftmt, Troap, Tbx3, Rps6kc1,
Kcnk12, Pax3, Hexb, Map9, Cyb5r3, Serinc4, Map4k5, Hoxa9, Amd1, Phka1, Ttc28, Vmn2r69, Gstm1, Inf2, Hyal3, Pmvk, Esrrb, Zfyve26, Eif5a, Arglu1, Ercc3, Pfkp, Ifnar1, Ndufs6, Arhgap33,
Cldn15, Sun3, Soat2, Krt15, Mtmr12, Tpcn1, H2-DMb2, Tmem101, Pde1b, Ccdc150, Kcnq2, Emp3, Knop1, Ssc4d, Pdlim1, Ube2z, Tigd3, Lipa, Eif3i, Smim8, Crabp2, Ttc23, Tmcc3, Jph3, Astn1,
Lancl1, Heca, Hoxa4, Hamp2, Zfp418, Nob1, Cyth4, Mrrf, Nfatc4, Snx1, P2rx4, Smarcal1, Lrit3, Leprotl1, Dyrk3, Spmip2, Rasgrf1, Itgb4, Trip6, Ddb1, Tsen34, Tfg, Cplane1, Mknk2, Tmem39b,
Parp12, Dok2, Proc, Tdrd9, Ngrn, Ppm1j, Actn4, Prox2, Tm7sf2, Zfp639, Vmn2r105, Mien1, Cav2, Mynn, Prpf8, Rcbtb2, Tmed8, S100z, Sumf1, Ppm1f, Pknox2, Slc25a54, Ksr1, Trim6, Dpys,
Znhit1, Krt6a, Il21r, Polr2b, Ttc34, 1700028K03Rik, Lce3e, Eftud2, Pcdhga7, Slc35b4, 1700102P08Rik, Zmym5, Ric1, Btbd6, Gdpd1, Lingo2, Cyp26b1, Cpne3, Tshz3, Amer3, Orm2, Bmal1, Epm2aip1, Tmem179b, Actb
